Elevated expression in Cardiomyocytes (cell type (protein))
Homo sapiens, Human Protein Atlas

Genes (513):
- AAMDC: (group enriched, 67883003.0 Intensity)
- ABLIM1: (group enriched, 281516862.4 Intensity)
- ACADM: (cell type enhanced, 474371028.0 Intensity)
- ACADVL: (cell type enhanced, 1643473487.4 Intensity)
- ACO2: (cell type enhanced, 4450685550.2 Intensity)
- ACOT11: (cell type enhanced, 9168479.1 Intensity)
- ACOT2 (acyl-CoA thioesterase 2): (cell type enhanced, 242053336.7 Intensity)
- ACOT9: (cell type enhanced, 130411386.1 Intensity)
- ACTBL2: (group enriched, 941594818.8 Intensity)
- ACTN2: (cell type enhanced, 7361046130.9 Intensity)
- ADCY5: (cell type enhanced, 7911271.5 Intensity)
- ADHFE1: (cell type enhanced, 60249299.1 Intensity)
- ADIPOQ: (group enriched, 12717326.6 Intensity)
- ADPRHL1: (group enriched, 304206376.1 Intensity)
- ADRB1: (group enriched, 47674.6 Intensity)
- AFG3L2: (cell type enhanced, 435197383.0 Intensity)
- AK1: (group enriched, 624170068.0 Intensity)
- AKAP1: (cell type enhanced, 18240794.5 Intensity)
- ALPK3: (group enriched, 2244886.5 Intensity)
- ANGPTL2: (cell type enhanced, 1183370.4 Intensity)
- ANKRD1: (group enriched, 4761335.9 Intensity)
- ANO5: (cell type enriched, 215126.6 Intensity)
- AP4B1: (cell type enhanced, 1207229.8 Intensity)
- AP4M1 (adaptor related protein complex 4 subunit mu 1): (cell type enhanced, 1071301.4 Intensity)
- APBB1: (group enriched, 1449811.8 Intensity)
- APOOL: (cell type enhanced, 19094059.3 Intensity)
- ART3: (group enriched, 7096139.8 Intensity)
- ASB10: (group enriched, 1018137.1 Intensity)
- ASB2: (group enriched, 4663169.7 Intensity)
- ASB8: (cell type enhanced, 451947.9 Intensity)
- ATP1A4: (cell type enriched, 6531.4 Intensity)
- ATP2A2: (group enriched, 928858561.1 Intensity)
- ATP5F1A: (cell type enhanced, 10232616373.0 Intensity)
- ATP5F1B: (cell type enhanced, 7258386192.5 Intensity)
- ATP5F1C: (cell type enhanced, 870426598.2 Intensity)
- ATP5IF1: (cell type enhanced, 31294660.9 Intensity)
- ATP5ME: (cell type enhanced, 52387250.5 Intensity)
- ATP5MF: (cell type enhanced, 354271734.2 Intensity)
- ATP5MG: (cell type enhanced, 275490479.6 Intensity)
- ATP5MK: (cell type enhanced, 88302441.8 Intensity)
- ATP5PB: (cell type enhanced, 989612171.5 Intensity)
- ATP5PD: (cell type enhanced, 632379534.5 Intensity)
- ATP5PF: (cell type enhanced, 125063410.3 Intensity)
- ATP5PO: (cell type enhanced, 936814381.0 Intensity)
- ATPAF2: (cell type enhanced, 18767987.1 Intensity)
- BAG3: (group enriched, 98318553.5 Intensity)
- BCO2: (cell type enhanced, 19118414.2 Intensity)
- BCS1L: (cell type enhanced, 61446368.0 Intensity)
- BNIP3: (cell type enhanced, 4367996.6 Intensity)
- BZW2: (cell type enhanced, 219420085.8 Intensity)
- C10orf71: (cell type enhanced, 2338674.5 Intensity)
- CACNA1C: (cell type enhanced, 12731246.0 Intensity)
- CACNB3: (cell type enhanced, 12361116.4 Intensity)
- CAMK2D: (cell type enhanced, 103876785.4 Intensity)
- CASQ2: (group enriched, 520773892.8 Intensity)
- CASZ1: (cell type enhanced, 5430523.3 Intensity)
- CAVIN1: (group enriched, 218594083.0 Intensity)
- CAVIN2: (group enriched, 107840060.7 Intensity)
- CAVIN4: (group enriched, 42325394.5 Intensity)
- CCDC141 (coiled-coil domain containing 141): (group enriched, 87084496.4 Intensity)
- CCDC9B: (cell type enhanced, 550353.9 Intensity)
- CD36 (CD36 molecule (CD36 blood group)): (group enriched, 33865157.3 Intensity)
- CD58: (cell type enhanced, 1150711.9 Intensity)
- CDH2: (group enriched, 112394513.7 Intensity)
- CEP120: (group enriched, 26917824.3 Intensity)
- CEP89: (group enriched, 986540.1 Intensity)
- CETP: (group enriched, 3211110.7 Intensity)
- CHCHD3: (cell type enhanced, 270644562.1 Intensity)
- CHCHD7: (cell type enhanced, 655559.1 Intensity)
- CILP: (group enriched, 8700451.0 Intensity)
- CISD1: (cell type enhanced, 53338446.6 Intensity)
- CKM: (group enriched, 6684852808.6 Intensity)
- CKMT2: (cell type enhanced, 2358339358.1 Intensity)
- CLGN: (group enriched, 18721655.7 Intensity)
- CMC4: (group enriched, 1210393.6 Intensity)
- CMYA5: (group enriched, 35986867.6 Intensity)
- COA1: (group enriched, 1044586.8 Intensity)
- COBL: (cell type enhanced, 16285421.2 Intensity)
- COL15A1: (group enriched, 45427025.5 Intensity)
- COL28A1: (group enriched, 14940844.5 Intensity)
- COQ10A: (group enriched, 39939022.9 Intensity)
- COQ3: (cell type enhanced, 8199939.3 Intensity)
- COQ5: (cell type enhanced, 58004650.2 Intensity)
- COQ6: (cell type enhanced, 112692574.1 Intensity)
- COQ7: (cell type enhanced, 102234878.2 Intensity)
- COQ9: (cell type enhanced, 226135536.9 Intensity)
- CORIN (corin, serine peptidase): (group enriched, 59178.2 Intensity)
- COX18: (cell type enhanced, 2847829.4 Intensity)
- COX4I1: (cell type enhanced, 2165142814.4 Intensity)
- COX5A: (cell type enhanced, 330321302.5 Intensity)
- COX5B: (cell type enhanced, 1211547156.9 Intensity)
- COX6A2: (group enriched, 39331928.6 Intensity)
- COX6B1: (cell type enhanced, 271854057.4 Intensity)
- COX6C: (cell type enhanced, 773681982.9 Intensity)
- COX7A1: (group enriched, 138876106.6 Intensity)
- COX7B: (cell type enhanced, 28999696.0 Intensity)
- COX7C (cytochrome c oxidase subunit 7C): (cell type enhanced, 52722015.4 Intensity)
- COXFA4: (cell type enhanced, 472846463.0 Intensity)
- CPT1B: (group enriched, 239428940.2 Intensity)
- CRADD (CARD and death domain containing adaptor protein): (cell type enhanced, 1636343.3 Intensity)
- CROCC: (group enriched, 249522558.6 Intensity)
- CRYAB (crystallin alpha B): (group enriched, 2843898306.2 Intensity)
- CS: (cell type enhanced, 1396548103.7 Intensity)
- CSRP3: (group enriched, 137776503.9 Intensity)
- CTNNA3: (group enriched, 93586238.5 Intensity)
- CUEDC1: (group enriched, 359517.8 Intensity)
- CYC1 (cytochrome c1): (cell type enhanced, 241436316.2 Intensity)
- CYCS: (cell type enhanced, 550138909.7 Intensity)
- CYP2J2 (cytochrome P450 family 2 subfamily J member 2): (group enriched, 1095077.4 Intensity)
- DAND5: (group enriched, 349617.2 Intensity)
- DCDC2C: (group enriched, 65336.1 Intensity)
- DCUN1D2 (defective in cullin neddylation 1 domain containing 2): (group enriched, 654610.1 Intensity)
- DECR1: (cell type enhanced, 1859495364.8 Intensity)
- DES: (group enriched, 6876145296.2 Intensity)
- DGLUCY: (cell type enhanced, 206688544.3 Intensity)
- DHRS7C: (group enriched, 12177461.0 Intensity)
- DLAT (dihydrolipoamide S-acetyltransferase): (cell type enhanced, 421558817.8 Intensity)
- DLD: (cell type enhanced, 652457309.8 Intensity)
- DLST: (cell type enhanced, 701730266.7 Intensity)
- DMAC1: (cell type enhanced, 14448924.2 Intensity)
- DMD: (group enriched, 626535135.1 Intensity)
- DMPK: (group enriched, 1446679.1 Intensity)
- DNAJB5: (cell type enhanced, 758005.6 Intensity)
- DNLZ: (cell type enhanced, 757068.5 Intensity)
- DPH1: (cell type enhanced, 4556324.2 Intensity)
- DSC2: (cell type enhanced, 8457040.4 Intensity)
- DSG2: (cell type enhanced, 59791526.0 Intensity)
- DTNA: (cell type enhanced, 21131451.8 Intensity)
- E2F8: (cell type enriched, 16178.3 Intensity)
- ECH1: (cell type enhanced, 476662414.4 Intensity)
- ECSIT: (cell type enhanced, 17900040.1 Intensity)
- EFCAB5: (group enriched, 1010896.1 Intensity)
- EFNB1: (group enriched, 1995380.5 Intensity)
- EGFLAM: (group enriched, 1677628.6 Intensity)
- EIF2S3B: (cell type enriched, 1758269.4 Intensity)
- EMILIN2: (cell type enhanced, 13926274.5 Intensity)
- EMILIN3: (group enriched, 11470165.1 Intensity)
- ENDOG: (cell type enhanced, 17750721.9 Intensity)
- ETFA: (cell type enhanced, 443856836.4 Intensity)
- ETFB: (cell type enhanced, 992470020.9 Intensity)
- ETFDH: (cell type enhanced, 461633591.8 Intensity)
- ETFRF1: (cell type enhanced, 6237617.6 Intensity)
- EXOG: (cell type enhanced, 3466846.5 Intensity)
- FABP3: (group enriched, 3604325614.5 Intensity)
- FADS3: (cell type enhanced, 195332.9 Intensity)
- FANCG: (cell type enhanced, 36479.6 Intensity)
- FBXO40: (group enriched, 27043473.4 Intensity)
- FGF12: (group enriched, 7387232.2 Intensity)
- FH: (cell type enhanced, 536593961.0 Intensity)
- FHL2: (group enriched, 330981931.5 Intensity)
- FHOD3: (cell type enhanced, 7198867.1 Intensity)
- FILIP1 (filamin A interacting protein 1): (group enriched, 6118312.1 Intensity)
- FITM2: (cell type enriched, 3567125.3 Intensity)
- FKBP14: (group enriched, 19594.7 Intensity)
- FMC1 (formation of mitochondrial complex V assembly factor 1): (cell type enhanced, 17360835.1 Intensity)
- FRMD3: (cell type enhanced, 3970982.7 Intensity)
- FSD2: (group enriched, 5373719.3 Intensity)
- FSTL1: (group enriched, 674168.3 Intensity)
- FXYD1: (cell type enhanced, 26086129.3 Intensity)
- GALNT16: (group enriched, 2968431.8 Intensity)
- GAS2L2: (group enriched, 4523542.7 Intensity)
- GATAD2B: (cell type enhanced, 10916165.7 Intensity)
- GJA1: (cell type enhanced, 17495035.0 Intensity)
- GLRX2: (cell type enriched, 240079.4 Intensity)
- GLRX5: (cell type enhanced, 30001747.5 Intensity)
- GNPAT (glyceronephosphate O-acyltransferase): (group enriched, 1850182.6 Intensity)
- GOT1: (cell type enhanced, 1136365382.3 Intensity)
- GOT2 (glutamic-oxaloacetic transaminase 2): (cell type enhanced, 2919837125.3 Intensity)
- GPD1L: (group enriched, 171354500.8 Intensity)
- GYS1: (group enriched, 143626392.1 Intensity)
- HADH: (cell type enhanced, 970426293.6 Intensity)
- HADHA: (cell type enhanced, 1824811683.4 Intensity)
- HADHB: (cell type enhanced, 1437517639.1 Intensity)
- HCN4: (group enriched, 20238.6 Intensity)
- HDHD5 (haloacid dehalogenase like hydrolase domain containing 5): (cell type enhanced, 60535480.4 Intensity)
- HHATL (hedgehog acyltransferase like): (group enriched, 95257332.4 Intensity)
- HIPK3: (cell type enhanced, 735832.2 Intensity)
- HRC: (group enriched, 283772405.4 Intensity)
- HSDL2: (cell type enhanced, 373018741.0 Intensity)
- HSPB2: (group enriched, 118309967.3 Intensity)
- HSPB3: (group enriched, 8412160.3 Intensity)
- HSPB7: (cell type enhanced, 99493019.0 Intensity)
- HSPB8: (group enriched, 48113779.4 Intensity)
- HTD2: (group enriched, 14491.4 Intensity)
- HYCC1: (group enriched, 969113.3 Intensity)
- HYDIN: (cell type enhanced, 24733020.2 Intensity)
- IDH2: (group enriched, 3355598101.8 Intensity)
- IDH3A (isocitrate dehydrogenase (NAD(+)) 3 catalytic subunit alpha): (cell type enhanced, 481741476.2 Intensity)
- IDH3B: (cell type enhanced, 201663202.9 Intensity)
- IDH3G: (cell type enhanced, 87265522.1 Intensity)
- IER5 (immediate early response 5): (group enriched, 7797760.4 Intensity)
- IGKV4-1: (cell type enhanced, 61582010.3 Intensity)
- IMMT: (cell type enhanced, 700597592.9 Intensity)
- ISOC1: (cell type enhanced, 75436658.8 Intensity)
- ITGA7 (integrin subunit alpha 7): (group enriched, 19210228.5 Intensity)
- ITGB1BP2: (cell type enhanced, 4298735.9 Intensity)
- JPH2: (group enriched, 22697447.0 Intensity)
- KBTBD12: (group enriched, 614934.2 Intensity)
- KCNJ10 (potassium inwardly rectifying channel subfamily J member 10): (group enriched, 2099661.0 Intensity)
- KCNK2: (group enriched, 31014.2 Intensity)
- KGD4 (alpha-ketoglutarate dehydrogenase subunit 4): (cell type enhanced, 38272725.0 Intensity)
- KIF2B: (group enriched, 127552.3 Intensity)
- KLHL31: (group enriched, 6805979.1 Intensity)
- KRT16: (group enriched, 39464733.9 Intensity)
- LAMA2: (cell type enhanced, 425983108.7 Intensity)
- LAMA4: (group enriched, 56330781.3 Intensity)
- LDAF1: (group enriched, 6622909.0 Intensity)
- LDB3 (LIM domain binding 3): (group enriched, 2169549717.4 Intensity)
- LIAS: (group enriched, 1863301.6 Intensity)
- LMOD2: (group enriched, 20009839.8 Intensity)
- LPL: (group enriched, 5174948.5 Intensity)
- LRRC10: (cell type enriched, 14650.9 Intensity)
- LRRC14B: (group enriched, 5578068.3 Intensity)
- LRTM3: (cell type enhanced, 409152.9 Intensity)
- LYPLAL1: (cell type enhanced, 47763404.0 Intensity)
- MAP3K20: (group enriched, 10522512.5 Intensity)
- MAPDA (N6-Methyl-AMP deaminase): (cell type enhanced, 855276.9 Intensity)
- MAPKAPK3: (cell type enhanced, 6039692.8 Intensity)
- MB: (group enriched, 9395140341.4 Intensity)
- MCM3AP: (cell type enhanced, 6779984.2 Intensity)
- MEF2A: (group enriched, 197136.3 Intensity)
- MFAP5: (group enriched, 3684015.4 Intensity)
- MIB2: (cell type enhanced, 1587994.4 Intensity)
- MIEF2: (cell type enhanced, 570140.5 Intensity)
- MIMS1: (cell type enhanced, 11952597.8 Intensity)
- MIX23: (cell type enhanced, 10521769.3 Intensity)
- MKNK1: (group enriched, 4115415.4 Intensity)
- MLIP: (group enriched, 59627295.0 Intensity)
- MLYCD: (cell type enhanced, 62600437.3 Intensity)
- MMEL1: (group enriched, 778758.9 Intensity)
- MOCS1: (cell type enhanced, 43129616.9 Intensity)
- MPHOSPH9: (group enriched, 1308170.1 Intensity)
- MRPS10: (cell type enhanced, 13925704.7 Intensity)
- MRPS14: (cell type enhanced, 963936.7 Intensity)
- MRPS18C: (group enriched, 294670.2 Intensity)
- MRPS24: (cell type enhanced, 2557006.5 Intensity)
- MRPS25: (group enriched, 4261144.3 Intensity)
- MRPS26: (cell type enhanced, 12964639.0 Intensity)
- MSRB2: (cell type enhanced, 16338703.3 Intensity)
- MSRB3: (cell type enhanced, 2191926.3 Intensity)
- MT-ATP6: (cell type enhanced, 223207534.9 Intensity)
- MT-CO1: (cell type enhanced, 6626033.7 Intensity)
- MT-CO2: (cell type enhanced, 1195244785.5 Intensity)
- MT-CO3: (cell type enhanced, 67670602.0 Intensity)
- MT-CYB (mitochondrially encoded cytochrome b): (cell type enhanced, 81821039.3 Intensity)
- MT-ND2: (cell type enhanced, 54487241.3 Intensity)
- MT-ND4: (cell type enhanced, 49652755.2 Intensity)
- MT-ND5: (cell type enhanced, 45813223.1 Intensity)
- MT-ND6: (cell type enhanced, 33030102.9 Intensity)
- MTERF4: (cell type enhanced, 1413565.9 Intensity)
- MTFMT: (cell type enhanced, 3976426.2 Intensity)
- MTFP1: (group enriched, 7240296.0 Intensity)
- MTHFD2L: (cell type enhanced, 226810.1 Intensity)
- MTRES1: (group enriched, 456909.7 Intensity)
- MTRF1L: (cell type enhanced, 1173234.1 Intensity)
- MTUS2: (group enriched, 8600664.9 Intensity)
- MTX2: (cell type enhanced, 43643493.2 Intensity)
- MYBPC3: (group enriched, 8879511131.8 Intensity)
- MYH13: (group enriched, 23390407.5 Intensity)
- MYH3: (group enriched, 149107079.7 Intensity)
- MYH4: (group enriched, 87656745.5 Intensity)
- MYH6: (cell type enhanced, 93232221.2 Intensity)
- MYH7: (cell type enhanced, 64186889489.8 Intensity)
- MYL10: (cell type enriched, 20185.3 Intensity)
- MYL2: (group enriched, 6008709825.6 Intensity)
- MYL3 (myosin light chain 3): (group enriched, 20028858211.6 Intensity)
- MYL4 (myosin light chain 4): (group enriched, 66274050.3 Intensity)
- MYL5: (group enriched, 69277543.5 Intensity)
- MYL7: (group enriched, 34284961.3 Intensity)
- MYO18B: (group enriched, 8994388.2 Intensity)
- MYOC: (cell type enhanced, 1349506.9 Intensity)
- MYOM1: (cell type enhanced, 2770031580.6 Intensity)
- MYOM2: (cell type enhanced, 2855229206.9 Intensity)
- MYOM3: (cell type enhanced, 1051262718.4 Intensity)
- MYOZ2: (group enriched, 738379753.2 Intensity)
- MYPN: (group enriched, 44271041.5 Intensity)
- MYZAP: (cell type enhanced, 63294750.5 Intensity)
- NDRG4: (group enriched, 10011597.6 Intensity)
- NDUFA10: (cell type enhanced, 411026824.2 Intensity)
- NDUFA11: (cell type enhanced, 20728816.3 Intensity)
- NDUFA12: (cell type enhanced, 170933404.8 Intensity)
- NDUFA13: (cell type enhanced, 650009054.2 Intensity)
- NDUFA3: (cell type enhanced, 37126371.4 Intensity)
- NDUFA5: (cell type enhanced, 145569269.1 Intensity)
- NDUFA6: (cell type enhanced, 175366824.2 Intensity)
- NDUFA7: (cell type enhanced, 123884454.6 Intensity)
- NDUFA8 (NADH:ubiquinone oxidoreductase subunit A8): (cell type enhanced, 395193571.6 Intensity)
- NDUFA9: (cell type enhanced, 803174362.0 Intensity)
- NDUFAB1: (cell type enhanced, 14905826.2 Intensity)
- NDUFAF1: (cell type enhanced, 4718296.1 Intensity)
- NDUFAF3: (cell type enhanced, 58473747.5 Intensity)
- NDUFAF4 (NADH:ubiquinone oxidoreductase complex assembly factor 4): (cell type enhanced, 31809773.7 Intensity)
- NDUFAF5: (cell type enhanced, 20597844.7 Intensity)
- NDUFAF6: (cell type enhanced, 6801351.9 Intensity)
- NDUFB1: (cell type enhanced, 109265022.4 Intensity)
- NDUFB10: (cell type enhanced, 150793157.4 Intensity)
- NDUFB11: (cell type enhanced, 129006250.5 Intensity)
- NDUFB2: (cell type enhanced, 84737087.7 Intensity)
- NDUFB3: (cell type enhanced, 92035341.1 Intensity)
- NDUFB4 (NADH:ubiquinone oxidoreductase subunit B4): (cell type enhanced, 322285327.5 Intensity)
- NDUFB5: (cell type enhanced, 174380902.8 Intensity)
- NDUFB6 (NADH:ubiquinone oxidoreductase subunit B6): (cell type enhanced, 25162327.8 Intensity)
- NDUFB7: (cell type enhanced, 20283683.7 Intensity)
- NDUFB8: (cell type enhanced, 147376246.8 Intensity)
- NDUFB9: (cell type enhanced, 279928303.7 Intensity)
- NDUFC1: (cell type enhanced, 2236694.9 Intensity)
- NDUFC2: (cell type enhanced, 159737899.6 Intensity)
- NDUFS1: (cell type enhanced, 1200204124.6 Intensity)
- NDUFS2: (cell type enhanced, 668782720.5 Intensity)
- NDUFS3: (cell type enhanced, 843228155.3 Intensity)
- NDUFS4: (cell type enhanced, 84064320.8 Intensity)
- NDUFS5 (NADH:ubiquinone oxidoreductase subunit S5): (cell type enhanced, 118424589.9 Intensity)
- NDUFS6: (cell type enhanced, 127211291.9 Intensity)
- NDUFS7: (cell type enhanced, 191170782.8 Intensity)
- NDUFS8: (cell type enhanced, 260781423.4 Intensity)
- NDUFV1: (cell type enhanced, 971753345.2 Intensity)
- NDUFV2: (cell type enhanced, 470569011.3 Intensity)
- NDUFV3: (cell type enhanced, 40236629.0 Intensity)
- NEBL: (group enriched, 731588950.3 Intensity)
- NEXN: (cell type enhanced, 72311129.8 Intensity)
- NFU1: (cell type enhanced, 22249128.7 Intensity)
- NIBAN1: (cell type enhanced, 103676040.6 Intensity)
- NIPSNAP2: (cell type enhanced, 299369164.2 Intensity)
- NIPSNAP3B: (group enriched, 80345797.1 Intensity)
- NLRX1: (cell type enhanced, 99463113.2 Intensity)
- NNT: (cell type enhanced, 2274318810.9 Intensity)
- NRAP: (group enriched, 103833801.1 Intensity)
- NTF3: (group enriched, 1426358.0 Intensity)
- NTRK1 (neurotrophic receptor tyrosine kinase 1): (cell type enriched, 828878.3 Intensity)
- NUDT6: (cell type enhanced, 24656734.0 Intensity)
- OBSCN: (cell type enhanced, 489024428.6 Intensity)
- OBSL1: (cell type enhanced, 13513424.3 Intensity)
- OGDH: (cell type enhanced, 1295422916.3 Intensity)
- OR52N1: (cell type enriched, 275827.5 Intensity)
- OTUD6A: (group enriched, 355364.7 Intensity)
- OXCT1: (cell type enhanced, 313971341.6 Intensity)
- PACSIN3: (group enriched, 45496295.7 Intensity)
- PALMD: (cell type enhanced, 44470904.8 Intensity)
- PAQR9 (progestin and adipoQ receptor family member 9): (group enriched, 172022.8 Intensity)
- PARVB (parvin beta): (cell type enhanced, 24780735.6 Intensity)
- PATJ: (cell type enhanced, 20223885.2 Intensity)
- PCBD2: (group enriched, 5493946.7 Intensity)
- PCID2: (cell type enhanced, 13197712.1 Intensity)
- PDCL2: (group enriched, 141720.2 Intensity)
- PDE1C: (cell type enhanced, 33866705.8 Intensity)
- PDE3A: (group enriched, 28201489.6 Intensity)
- PDHA1: (cell type enhanced, 1227478572.6 Intensity)
- PDHB: (cell type enhanced, 455533729.3 Intensity)
- PDHX: (cell type enhanced, 141992838.5 Intensity)
- PDK1 (pyruvate dehydrogenase kinase 1): (group enriched, 69961098.4 Intensity)
- PDK2: (cell type enhanced, 34415442.3 Intensity)
- PDK4: (cell type enhanced, 311130.2 Intensity)
- PERM1: (group enriched, 4472517.8 Intensity)
- PET117: (cell type enhanced, 444000.3 Intensity)
- PFKM: (group enriched, 868036035.8 Intensity)
- PHKG1: (group enriched, 10706578.0 Intensity)
- PIP5K1C: (group enriched, 6113502.8 Intensity)
- PKP2: (group enriched, 465822740.6 Intensity)
- PLCXD3: (cell type enhanced, 9056983.1 Intensity)
- PLGRKT: (cell type enhanced, 20894243.3 Intensity)
- PLIN4: (group enriched, 357797217.1 Intensity)
- PLN (phospholamban): (group enriched, 251163961.2 Intensity)
- PLPP7 (phospholipid phosphatase 7 (inactive)): (cell type enhanced, 602440.0 Intensity)
- POLR2C: (cell type enhanced, 13702964.0 Intensity)
- POPDC1: (group enriched, 4113782.8 Intensity)
- POPDC2: (group enriched, 10184258.4 Intensity)
- POTEE: (group enriched, 973630.8 Intensity)
- POTEJ: (cell type enriched, 26134.2 Intensity)
- POU2F1: (cell type enhanced, 4575917.7 Intensity)
- PPIF: (cell type enhanced, 4266036.8 Intensity)
- PPIL1: (cell type enhanced, 2853796.2 Intensity)
- PPM1K: (cell type enhanced, 4369610.7 Intensity)
- PPP1R12B: (group enriched, 131965872.7 Intensity)
- PPP1R13L: (group enriched, 46165359.8 Intensity)
- PPP1R14C (protein phosphatase 1 regulatory inhibitor subunit 14C): (cell type enhanced, 4363933.4 Intensity)
- PPP1R3G: (cell type enhanced, 1054560.6 Intensity)
- PPP2R3A: (cell type enhanced, 2621668.1 Intensity)
- PPP2R3B: (group enriched, 383772.4 Intensity)
- PRKACG: (cell type enhanced, 12756869.9 Intensity)
- PROB1: (group enriched, 27032752.3 Intensity)
- PTGDS: (group enriched, 1469548.4 Intensity)
- PTP4A3: (cell type enhanced, 458763.2 Intensity)
- PTPRM: (cell type enhanced, 1941123.7 Intensity)
- RBL2: (cell type enhanced, 16097868.9 Intensity)
- RBMS2: (group enriched, 37109.7 Intensity)
- RBMXL2 (RBMX like 2): (cell type enriched, 1060794.8 Intensity)
- RBPMS2 (RNA binding protein, mRNA processing factor 2): (cell type enhanced, 2543136.4 Intensity)
- RDH13: (group enriched, 16374483.7 Intensity)
- RETREG1: (cell type enhanced, 534340.2 Intensity)
- RFX4 (regulatory factor X4): (cell type enriched, 3283407.9 Intensity)
- RHOQ: (group enriched, 78024.3 Intensity)
- RILP (Rab interacting lysosomal protein): (cell type enhanced, 6823255.3 Intensity)
- RMDN1: (cell type enhanced, 38364470.8 Intensity)
- RNF17: (cell type enhanced, 10206228.5 Intensity)
- RPL3L: (group enriched, 33996012.5 Intensity)
- RRAD: (cell type enhanced, 6964727.6 Intensity)
- RSC1A1: (group enriched, 11897.0 Intensity)
- RTN4IP1: (group enriched, 16587283.0 Intensity)
- RYR2: (group enriched, 389006225.9 Intensity)
- S100A1: (group enriched, 52897382.4 Intensity)
- SACS: (cell type enriched, 144458056.9 Intensity)
- SAT2: (group enriched, 7702318.1 Intensity)
- SCN5A: (group enriched, 376588.4 Intensity)
- SCN7A: (group enriched, 980229.0 Intensity)
- SDHA: (cell type enhanced, 801226130.5 Intensity)
- SDHAF1: (cell type enriched, 1212799.3 Intensity)
- SDHAF2: (group enriched, 1834269.2 Intensity)
- SDHB: (cell type enhanced, 450495399.1 Intensity)
- SEMA3C: (group enriched, 5631337.5 Intensity)
- SESN1: (cell type enhanced, 2894361.5 Intensity)
- SESN2: (cell type enriched, 619123.6 Intensity)
- SETD9: (cell type enhanced, 1389214.6 Intensity)
- SFRP1: (group enriched, 38975924.6 Intensity)
- SGCA: (group enriched, 16138113.8 Intensity)
- SGCB: (cell type enhanced, 30037542.5 Intensity)
- SGCD: (group enriched, 25796520.8 Intensity)
- SGCG: (group enriched, 22253320.3 Intensity)
- SH2D4B: (group enriched, 2446116.6 Intensity)
- SH3BGR: (group enriched, 46908300.3 Intensity)
- SIPA1L2 (signal induced proliferation associated 1 like 2): (cell type enhanced, 9205868.8 Intensity)
- SIRT3: (cell type enhanced, 35245325.1 Intensity)
- SIRT5 (sirtuin 5): (cell type enhanced, 58262331.5 Intensity)
- SLC17A2: (group enriched, 4665903.7 Intensity)
- SLC25A11: (cell type enhanced, 244979301.9 Intensity)
- SLC25A3: (cell type enhanced, 468028465.3 Intensity)
- SLC25A4: (cell type enhanced, 1500170338.7 Intensity)
- SLC25A44: (cell type enhanced, 326570.5 Intensity)
- SLC27A6: (group enriched, 21009922.0 Intensity)
- SLC2A4: (group enriched, 18289313.3 Intensity)
- SLC4A3: (group enriched, 6867740.8 Intensity)
- SLC8A1 (solute carrier family 8 member A1): (cell type enhanced, 36351152.8 Intensity)
- SLMAP: (group enriched, 168687018.6 Intensity)
- SMCO1: (group enriched, 7554668.2 Intensity)
- SMIM12: (cell type enhanced, 577987.6 Intensity)
- SMTN: (group enriched, 79038593.1 Intensity)
- SMTNL2: (group enriched, 6744246.7 Intensity)
- SMYD1: (cell type enhanced, 183499623.3 Intensity)
- SNTA1: (cell type enhanced, 120436406.4 Intensity)
- SORBS1: (cell type enhanced, 217947396.2 Intensity)
- SORBS2: (group enriched, 639564446.0 Intensity)
- SPATA20: (cell type enhanced, 63659942.7 Intensity)
- SPEG: (group enriched, 42175600.8 Intensity)
- SPHKAP: (group enriched, 14311949.5 Intensity)
- SRL: (group enriched, 547459194.8 Intensity)
- SSPN: (group enriched, 6453064.7 Intensity)
- STARD9: (group enriched, 1143926.3 Intensity)
- STRADB: (cell type enhanced, 64857.9 Intensity)
- STRIP2: (group enriched, 680463.3 Intensity)
- STYXL2: (group enriched, 840205.3 Intensity)
- SUCLA2: (cell type enhanced, 600930237.3 Intensity)
- SUCLG1: (cell type enhanced, 217711895.1 Intensity)
- SYNM: (cell type enhanced, 322477673.7 Intensity)
- SYNPO2: (group enriched, 153367708.7 Intensity)
- SYNPO2L: (group enriched, 230097285.3 Intensity)
- TAX1BP3: (group enriched, 28699.4 Intensity)
- TBC1D19: (cell type enhanced, 446392.1 Intensity)
- TCAIM (T cell activation inhibitor, mitochondrial): (group enriched, 1042653.2 Intensity)
- TECRL: (group enriched, 1956762.6 Intensity)
- TEKT5: (group enriched, 7487675.4 Intensity)
- TET1: (cell type enriched, 196462.1 Intensity)
- THBS4 (thrombospondin 4): (group enriched, 4972951.3 Intensity)
- TIGAR: (group enriched, 7696258.3 Intensity)
- TIMM13: (cell type enhanced, 12527579.4 Intensity)
- TIMM21: (cell type enhanced, 53376954.3 Intensity)
- TIMMDC1: (cell type enhanced, 10063674.9 Intensity)
- TLN2: (cell type enhanced, 208722868.2 Intensity)
- TMEM126B: (cell type enhanced, 430437.7 Intensity)
- TMEM143 (transmembrane protein 143): (group enriched, 55883282.7 Intensity)
- TMEM182 (transmembrane protein 182): (cell type enhanced, 910994.1 Intensity)
- TMEM223: (cell type enhanced, 3656282.8 Intensity)
- TMEM65: (cell type enhanced, 52843883.8 Intensity)
- TMOD1: (group enriched, 264298738.0 Intensity)
- TNNC1: (group enriched, 2150535583.1 Intensity)
- TNNI3: (group enriched, 2415812276.0 Intensity)
- TNNT2 (troponin T2, cardiac type): (group enriched, 2001655534.7 Intensity)
- TPM1: (cell type enhanced, 7270922934.9 Intensity)
- TRAK1: (group enriched, 2337112.8 Intensity)
- TRIM54: (group enriched, 1102741.5 Intensity)
- TRIM55: (group enriched, 1628602.8 Intensity)
- TRIM63: (cell type enriched, 196837.5 Intensity)
- TTL (tubulin tyrosine ligase): (cell type enhanced, 907000.4 Intensity)
- TTN: (cell type enhanced, 5510998285.3 Intensity)
- TUBA4B: (group enriched, 60083616.6 Intensity)
- TUBA8 (tubulin alpha 8): (cell type enhanced, 72754410.3 Intensity)
- TXLNB: (group enriched, 13095288.8 Intensity)
- TXNDC15: (cell type enhanced, 732853.3 Intensity)
- UBE2R2: (group enriched, 82154645.6 Intensity)
- UBFD1: (cell type enhanced, 2609865.3 Intensity)
- UBXN2B: (cell type enhanced, 1178392.2 Intensity)
- UNC45B: (group enriched, 143992907.5 Intensity)
- UQCC2: (cell type enhanced, 419155.8 Intensity)
- UQCC6: (group enriched, 200356.6 Intensity)
- UQCR10: (cell type enhanced, 33064378.0 Intensity)
- UQCR11: (cell type enhanced, 1720902.5 Intensity)
- UQCRB: (cell type enhanced, 424326335.7 Intensity)
- UQCRC1: (cell type enhanced, 1049604990.3 Intensity)
- UQCRC2: (cell type enhanced, 1449711372.3 Intensity)
- UQCRFS1: (cell type enhanced, 1216081002.5 Intensity)
- UQCRQ: (cell type enhanced, 410199872.3 Intensity)
- USP28: (group enriched, 6745416.4 Intensity)
- VEZT: (cell type enhanced, 1212918.0 Intensity)
- VLDLR: (cell type enhanced, 9629867.7 Intensity)
- VMP1 (vacuole membrane protein 1): (cell type enhanced, 3911143.8 Intensity)
- WDR27: (cell type enriched, 10225.2 Intensity)
- WHAMM (WASP homolog associated with actin, golgi membranes and microtubules): (group enriched, 88554.0 Intensity)
- XIRP1: (group enriched, 180003154.6 Intensity)
- XIRP2: (group enriched, 13442481.4 Intensity)
- YTHDF3: (cell type enhanced, 4755341.1 Intensity)
- ZDHHC11B (zDHHC palmitoyltransferase 11B (putative)): (group enriched, 205766.0 Intensity)
- ZGRF1: (group enriched, 37645.0 Intensity)
- ZNF343: (cell type enriched, 45164.0 Intensity)
- ZNF45: (cell type enriched, 69500.9 Intensity)
- ZNF804A: (group enriched, 41648.3 Intensity)
